Organism: Mus musculus
Source: Enrichr library KOMP2 Mouse Phenotypes 2022
Set type: genes associated with a phenotype
Resource: https://www.mousephenotype.org/

Genes (20):
Abcd4, Aldh2, Arhgef4, B9d1, Clk1, Eef2kmt, Elmod1, Fam110b, Fgf11, Ift38, Kcnj16, Kdm8, Mecr, Plxnb2, Rhbdf2, Rnf7, Slc38a10, Sytl1, Tmem68, Xylb

Gene set: Abnormal Response To Tactile Stimuli (MP:0005316)
